Gene set: Basal Cell Trachea Mouse
Species: Mus musculus
Database: Enrichr library CellMarker 2024
Set type: marker genes of a cell type
Resource: http://bio-bigdata.hrbmu.edu.cn/CellMarker/

Genes (98):
Adh7, Aldh6a1, Amotl1, Aqp3, Aqp4, Ccdc3, Cdh3, Cntn1, Cotl1, Crlf1, Ctdspl, Dapl1, Dcn, Defb1, Dlk2, Dusp1, Emp1, Epas1, F2r, Fam107b, Fat2, Fxyd3, Fzd8, Gas6, Gdpd2,
Gfra1, Glul, Gsta4, Gstm2, Hpgd, Hspa1a, Hspb1, Icam1, Id1, Igfbp7, Junb, Krt15, Krt17, Krt5, Ldlrap1, Mylip, Ndrg1, Ndrg2, Ngfr, Nop53, Notch1, Ntf3, Nxn, Oat, Olfml2a,
Pcolce, Pdpn, Pdzd2, Perp, Phlda3, Pik3r1, Procr, Rack1, Rbms3, Rnd3, Rpl13, Rpl17, Rpl18a, Rpl26, Rpl28, Rpl30, Rpl37, Rpl4, Rpl7, Rpl8, Rpl9, Rplp0, Rps10, Rps14, Rps18,
Rps19, Rps2, Rps21, Rps27, Rps3, Rps4x, Rps5, Rps8, S100a14, S100a16, Sat1, Sdc1, Sesn1, Sfn, Sgk1, Sh3bgrl3, Sorcs2, Sord, Tacstd2, Tgm2, Tppp, Upk1b, Zfp296
